Organism: Homo sapiens
Source: Gene Ontology annotations
Aspect: molecular function
Evidence codes: EXP inferred from experiment; IBA biological aspect of ancestor; IDA direct assay; IEA electronic annotation; IMP mutant phenotype; ISS sequence or structural similarity; NAS non-traceable author statement; TAS traceable author statement

Genes annotated directly (25):
- BDKRB2 (bradykinin receptor B2): enables, TAS PMID:8302267
- CCL5 (C-C motif chemokine ligand 5): enables, IDA PMID:10734056
- CCR1 (C-C motif chemokine receptor 1): enables, IDA PMID:10734056
- CCR5 (C-C motif chemokine receptor 5): enables, TAS PMID:8663314
- CHRM1 (cholinergic receptor muscarinic 1): enables, TAS PMID:9614217; IEA
- CHRM3 (cholinergic receptor muscarinic 3): enables, TAS PMID:1905013; IEA
- CHRM5 (cholinergic receptor muscarinic 5): enables, TAS PMID:1905013; IEA
- EDNRA (endothelin receptor type A): enables, TAS PMID:8702836
- F2RL2 (coagulation factor II thrombin receptor like 2): enables, TAS PMID:9087410
- GDPD5 (glycerophosphodiester phosphodiesterase domain containing 5): enables, ISS
- PLCB1 (phospholipase C beta 1): enables, NAS PMID:11118617; IDA PMID:9188725; IEA; ISS; 1 more
- PLCB2 (phospholipase C beta 2): enables, TAS PMID:1644792; IMP PMID:8519600; IDA PMID:9188725; TAS; 2 more
- PLCB3 (phospholipase C beta 3): enables, IDA PMID:20966218; IDA PMID:37172014; IDA PMID:37991948; IDA PMID:9188725; 2 more
- PLCB4 (phospholipase C beta 4): enables, IEA; ISS; IBA
- PLCD1 (phospholipase C delta 1): enables, IDA (part of phospholipase C-activating G protein-coupled receptor signaling pathway; occurs in cytoplasmic side of plasma membrane; has output 1D-myo-inositol 1,4,5-trisphosphate(6-)) PMID:15331768; EXP PMID:7890667; IDA PMID:9188725; TAS PMID:9588182; 2 more
- PLCD3 (phospholipase C delta 3): enables, EXP PMID:10336610; IEA; IBA
- PLCD4 (phospholipase C delta 4): enables, EXP PMID:15140260; IEA; IBA
- PLCE1 (phospholipase C epsilon 1): enables, IDA PMID:11022047; IDA PMID:11022048; IEA; IBA
- PLCG1 (phospholipase C gamma 1): enables, IDA PMID:2550068; TAS; IEA; ISS; 1 more
- PLCG2 (phospholipase C gamma 2): enables, IDA PMID:11606584; IDA PMID:12181444; EXP PMID:23000145; IMP (occurs in mature microglial cell; part of lipopolysaccharide-mediated signaling pathway; occurs in mature microglial cell; part of cellular response to lipid) PMID:32514138; 3 more
- PLCH1 (phospholipase C eta 1): enables, EXP PMID:15702972; IEA; IBA
- PLCH2 (phospholipase C eta 2): enables, IDA PMID:18361507; IEA; IBA
- PLCL1 (phospholipase C like 1 (inactive)): enables, IEA; IBA
- PLCL2 (phospholipase C like 2): enables, IEA; IBA
- PLCZ1 (phospholipase C zeta 1): enables, NAS PMID:26116451; IDA PMID:28270562; IEA; ISS; 1 more

GO term: phosphatidylinositol-4,5-bisphosphate phospholipase C activity
Catalysis of the reaction: a 1,2-diacyl-sn-glycero-3-phospho-(1D-myo-inositol-4,5-bisphosphate) + H2O = 1D-myo-inositol 1,4,5-trisphosphate + a 1,2-diacyl-sn-glycerol + H+.
Identifier: GO:0004435
Synonyms: 1-phosphatidylinositol-4,5-bisphosphate phosphodiesterase activity; phosphatidylinositol-4,5-bisphosphate phospholipase C-type activity
Parent terms: is a C-type glycerophospholipase activity
